GO term: positive regulation of glycerol transport
Species: Saccharomyces cerevisiae S288C
Database: Gene Ontology annotations
Description: Any process that increases the rate, frequency, or extent of the directed movement of glycerol into, out of or within a cell, or between cells, by means of some agent such as a transporter or pore.
Identifier: GO:0090372
Parent terms: is a positive regulation of transmembrane transport; is a regulation of glycerol transport
Regulates: positively regulates glycerol transmembrane transport
Aspect: biological process
Evidence codes: IMP mutant phenotype

Genes annotated directly (2):
- ASK10 (Ask10p): involved in, IMP PMID:19956799
- RGC1 (Rgc1p): involved in, IMP PMID:19956799
